Set: PMC6187090-mmc1.xlsx-TP53 positive-Symbol TP53
Species: Homo sapiens
Database: Enrichr library Rummagene transcription factors
Study: PMC6187090
Set type: gene sets mined from supplementary tables of open-access papers
Resource: https://rummagene.com/

Genes (1327):
AKR1B15, TUBA3D, TCERG1L, PKD2L1, COQ5, URI1, PDE6C, TMEM121B, PTPRN2, SEC62, METTL25, ARMH3, FBXO21, NOS3, SSMEM1, DNTT, BAG3, MRPL43, SIK1, ZCCHC8, CDK6, POLR2L, SAMD9L, ASCL2, NUP37,
PTEN, ZNF467, FGF8, TCHP, ZNF282, CYP2C19, KSR2, NAP1L4, OR2A7, ORAI1, NUDC, EXOC4, ZDHHC18, HVCN1, POU3F2, LIPK, UBE2NL, MTRFR, PHETA1, ALDH1L2, RPLP0, TMTC3, NFYC, PROS1, DCLRE1A,
MBD3L5, TAOK3, CTSB, IFITM2, KRR1, FZD10, SLC6A15, DEFB130A, FGF3, EEA1, PPP1R3C, KRTAP5-10, RAD9B, CYP2C18, IFIT1B, LMNTD2, ATRNL1, PSPC1, LOXL4, NOS1, SORBS1, MPHOSPH9, COL17A1, TAS2R3, ATP2A2,
PPP2R2D, LIN28A, TSTD3P, RBM19, USP17L30, ABTB3, HNF1A, GPR15LG, OPN1SW, ASB10, SDS, KDM2B, USP17L20, TCTN1, USP17L22, EBF3, EGFR, RIMS3, HSP90B2P, NUTM2F, ZDHHC16, KRTAP5-2, ZNF268, DEAF1, TMEM119,
RGS10, MGAM, PTN, E2F7, EEF2KMT, MUC5B, TEX36, ACADS, ANO4, ACSS3, P2RX7, MAGI3, HPSE2, FHL5, PRLHR, TAS2R39, WSB2, CRYBG2, TRNP1, MKLN1, CATSPER4, DDX54, SLC67A1, CCDC60, TPTE2,
PNISR, LSP1, DNAI7, TSGA13, GIMAP8, PPFIA2, FAM24A, LRRC28, TCTN2, ARPC3, PHC3, HTRA1, ACACB, HRAS, KCNQ1, HAL, MVK, FRG2, CUX2, PRSS3, FHIT, CHCHD3, UBE3C, KMT2C, SLF2,
HIPK1, B3GAT1, TSPAN33, GIMAP1, TMED2, PNPLA2, RASSF7, MKI67, NCOR2, P2RX4, PARD3, PRDM13, ATAD1, OSBPL8, DUSP5, SLC18A2, CALHM2, DRC11L, SLC35B4, COPG2, MTG1, LIPA, IGSF9B, ITPRIP, HECTD2,
LIPN, PDIK1L, PMCHL2, CALHM3, USP17L4, GLT8D2, CTAGE15, CCDC186, DPP6, OXCT2, LINS1, PPIE, PAOX, SCT, SYCP1, PTPRZ1, USP30, RNH1, ZMYND11, JAKMIP3, DRC10, CERS3, MBD3L4, ZC3HAV1L, ZMPSTE24,
RAB21, PSTK, SPPL3, ZNF880, DOCK1, LUC7L2, CTAGE8, ARF5, GALNTL5, FOXC1, NDUFB8, RPLP0P6, WEE2, HMX2, EXOSC1, DUSP8, CECR2, TUBGCP2, SMARCD3, CRACR2B, IRF7, HIP1R, RAB19, RILPL1, SLC8B1,
RPL21, PCGF5, DCN, OR2A25, ASCL4, RSRC2, GPATCH3, ALX1, SLC4A2, INPP5A, CHMP1B, NKX6-2, CEP290, PAXIP1, DENND10P1, SEC23IP, NT5C1A, INSYN2A, CCER1, FAM3C, KNTC1, FHIP2A, OR2A5, CPXM2, ECHS1,
CRADD, ATP6V0A4, CCDC38, HOGA1, RPE, SUFU, LZTS2, ICOSLG, FANK1, RSBN1, PHLDA2, CALD1, FLNC, IL17RA, PPP1R12A, MUC2, ANAPC5, BICDL1, HSPA12A, TMEM132B, RPLP2, ADRB1, CNKSR1, TRIAP1, AP2A2,
AASS, NGF, DNAJB6, FAM131B, OR2A42, ASB7, CREB3L2, IFITM5, EPHA1, ATP5MK, GRIK2, HPD, THYN1, STK32C, DENND11, NAA25, PIEZO2, ZNF593, ZDHHC17, CBS, XPNPEP1, TRIM8, GIMAP5, CD164L2, IGF2,
TAF5, ARL3, TERT, PTPN22, FBXW4, USP17L1, ZNF557, LRRC43, TUBA3C, GFRA1, OR9A4, CTPS1, DUSP6, TAS2R16, NUP205, HPS6, ZNF683, WASF2, STRA8, CLEC5A, TMEM120B, IFITM10, ZNF777, TACC2, RBP4,
CFAP46, SHTN1, KCTD10, RASAL1, PNLIPRP1, CALY, PXN, ADGRD1, SOFU1, USP17L8, PIGV, SLC41A2, CITED4, SDSL, PDLIM1, IFIT2, NKX2-3, TPCN1, LIPI, NUAK1, CPN1, VEZT, EIF3A, LRRC27, TTC23,
TRAFD1, IMPDH1, AGBL3, TMEM132D, DEFB130B, MYO1H, OAS2, CSMD1, NEDD1, WNT8B, CASQ2, GIT2, MLXIP, MORN3, HSPB8, USP17L15, TMEM116, TCAF2C, PSMD9, NEIL2, LEP, CKAP4, DAO, KRTAP5-7, GPN2,
VPS37B, TRHDE, TCP11L2, PDZD7, USP17L12, TMCO2, MPPE1, FGD6, FAM133B, MUC6, TNNT3, RUNX1, USP17L29, BRSK2, CALU, MYOF, DHX37, GPR26, AOC1, IRAG2, USP17L26, TCTN3, IFITM3, MMP17, LBX1,
ARL13B, LRRIQ4, GPR160, USP17L28, LYSMD4, GARIN1A, RARRES2, PEBP1, OR2A14, AS3MT, CYP26C1, IMMP2L, PGGHG, ANAPC7, CRYAA, MGAT4C, SLC13A1, CFAP54, SIM1, SPRN, SYTL1, SIKE1, CALCR, FAM86B1, TMPO,
VPS29, NRG3, LRCOL1, MACF1, CUL1, SLC25A3, SYT1, PCGF6, SLC35G1, ZFP69, SIRT4, ADAM12, AMPD1, FBXL15, NR1H4, FBRSL1, SLC30A2, INS, RPL6, TCAF2, BRAF, STAMBPL1, GPR3, SLFNL1, OAS1,
PUS1, CNPY1, UBXN11, FBXW7, TSPAN2, AHCYL2, CPEB3, NRF1, CD151, UTF1, ZRANB1, LDB1, PAX4, UBE2N, MCMBP, PITX3, SBNO1, SFXN4, KEL, KLF14, NT5C2, XRCC2, ZNF212, CHPT1, GLT1D1,
PWWP2B, WASL, TPH2, NDUFA5, TSPAN12, FMC1, PXMP2, PGAM5, KCNIP2, TRPV4, CUZD1, FICD, TESC, PAWR, DENR, BLK, PIDD1, ANKRD17, SFRP5, CYP17A1, SLC68A1, MOB2, OR2A1, GLIPR1L2, CDK5,
CTBP2, LRRC4, TMEM209, PGAM1, KCP, TBX3, BMPR1A, GLB1L3, MANEA, ARHGEF5, MAP1LC3B2, RNF10, GATA4, SFN, CCNE1, BCAT1, FAM86B2, MRPL42, VAX1, IRF5, CABP1, TNNI2, MKRN4P, VWA2, SMO,
TSSC4, CEP41, LRIT2, SRRM4, PRRT4, FAM25C, TMEM176A, KRAS, CCSER1, TSHZ3, NDUFAF4, USP17L11, ASB15, RITA1, ZNF605, NT5DC3, UBN2, CLCN1, CCDC63, PARP12, WSCD2, DIABLO, TMEM178B, POLR3B, MINPP1,
BTBD16, TNPO3, CCDC62, TMEM229A, HTR7, CPA4, GLB1L2, CNTNAP2, STX2, BBS10, SEC31B, DENND2C, AFM, INSIG1, FAM216A, NTN4, PITPNM2, GSTK1, ALDH18A1, ZNF484, ELF5, NOM1, KCNQ4, MBD3L2B, HELLS,
LRGUK, CYP2E1, HRH4, IFIT1, TBXAS1, HABP2, NR0B2, NOC4L, METAP2, USP17L25, SPATA19, CSDE1, PYROXD2, IDE, PTPRE, ANKS1B, KAZALD1, POLL, STMP1, PI4K2A, ABCB9, BCL2L15, LIPF, HPCAL4, INPP5F,
ZDHHC6, LRIT1, ATP6V0E2, UQCC6, CHUK, METTL2B, LRRC56, MORN4, MAPKAPK5, CHPF2, GOLGA7B, TMEM213, THAP2, ADAMTS17, DENND10, UBE3B, SCART1, HIVEP3, CPA2, AFAP1L2, PAPSS2, DHX32, IMPACT, PLEKHS1, ATE1,
HHEX, RAN, TRUB1, ARHGAP19, FASTK, PDIA4, SH3BGRL3, B3GNT4, PLA2G1B, OPALIN, AGK, LTA4H, GRB7, EP400, SYCE1, ATP6V1F, RB1, SETD1B, VANGL1, TAS2R4, ANO9, CYP26A1, CACUL1, PIP, NKX1-2,
HCAR2, GRK5, USP17L2, SLC25A22, MMRN2, SIGIRR, IKZF5, SNCG, LDB3, KLRG2, EPYC, ABCF2-H2BK1, MXI1, MFSD2A, HEPACAM2, SLC9A1, AGAP3, PARPBP, ZC3HC1, RNF32, GLTP, UROS, NAV3, SYCP3, PAX2,
UBTD1, SMIM11, MAP1LC3B, PLBD2, MAP3K6, LIPM, RFC5, OSBPL1A, PWP2, GIMAP7, DYNC2I1, SND1, ABRAXAS2, LGI1, UBE2H, MMS19, HIPK2, RNFT2, GOLGA3, INA, CPED1, USP17L27, PPRC1, ANKLE2, TMEM176B,
NUTM2G, SFXN3, SART3, FOXO6, MARCHF5, USP17L24, BTG1, LHPP, KERA, GATD3, GALNT11, FUT9, FAM25A, ZNF800, SLC39A11, CHST11, GTF2H3, PANK1, CCDC172, ALDH1A3, SYT6, AP4B1, FRAT1, VIPR2, ADRA2A,
RRP12, SAMD7, DDX55, PRSS58, NUTM2E, NUDT4, NTM, BCCIP, SCD, GPR63, BET1L, GSTO1, TRPV6, MBD3L3, PDCD11, STN1, GCC1, SLC25A28, FAM133A, SMC3, CEND1, TH, BRAP, MGMT, TRPM5,
BLTP3B, FAM110D, GRID1, RPEL1, LRRN3, BUB3, SORCS3, TMEM80, ABCC2, CADPS2, NLRP6, TDG, DYNLL1, BORCS7, IGF1, ZC3HAV1, PABPC4, SPIC, ADCK2, NRAP, SLIT1, PRSS37, CCSER2, FAABTP, USP17L19,
KIF20B, SPAM1, RIC8A, COX6A1, PRAP1, CFAP43, RNLS, VPS26B, USP17L6P, OSBPL5, AACS, FBXL4, CCDC92, ZNF511, CAP1, POT1, PPT1, KRABD3, CASP7, FAXC, ANKRD1, TRIM24, TBX5, IFIT3, ATXN2,
GLIPR1L1, BMP8B, ZNF536, ACADSB, DGKI, PGAM4, PDCD4, IKBIP, STRIP2, ASCC3, CCDC59, VEGFA, PLPP4, NOPCHAP1, CDHR5, NTS, BPGM, RNF34, CPA5, NFYB, ABCF2, PODXL, FUOM, FAS, PRSS1,
CSRP2, ZNF398, CTAGE1, KIF11, CTAGE4, CUEDC2, MPHOSPH8, VPS33A, MNX1, LHX5, ALKBH2, SLC17A8, RNF133, NCAPG2, AKR1D1, TM9SF3, PRKN, TSPAN4, RBM33, ZNF775, HCAR1, BTRC, MSI1, MLEC, FOXI2,
OR2F2, FMC1-LUC7L2, DDX51, SEMA4G, USP17L7, CLIP1, RASSF6, FRG2C, KITLG, CAT, ULK1, CRY1, TFCP2L1, TOLLIP, ADGRA1, FEZF1, ADAM8, LRIG2, CCDC136, NHLRC2, KCNK18, PTPRQ, OR2F1, CDHR1, GLUD1,
DHDDS, DENND2A, TNKS2, R3HCC1L, MEST, JAM3, SVOP, PAH, CD81, SSH1, TRPV5, PSD, RHEB, GPR37, SIRT3, SOCS2, RAB35, KIAA1549, TMUB1, MIA2, ADGRE1, PRSS2, RNF148, CFAP73, PLEKHA1,
PGPEP1L, PNLIPRP2, AKR1B10, HTR5A, HMX3, CHID1, DNAH10, LMOD2, FGFR2, POC1B-GALNT4, ACTA2, GSTO2, MRPS33, ENTPD7, ZFYVE27, AMDHD1, CAMKK2, LMBR1, GPN3, ATP2B1, MIEN1, TLL2, ZNF746, SYNM, PMCH,
HRK, COL9A2, SSBP1, FSCN3, NPM3, ANKRD22, OR6B1, ZMYM5, MYCLP1, HSP90B1, KLHDC10, KIF26B, PTPN11, ACTR6, DNMBP, KMT5A, TLX1, ANKRD2, GBX1, IQUB, SCGB1C1, REPIN1, CDKN1C, FDFT1, COX15,
DEFB135, MTERF2, TXNRD1, PPP1CC, USP17L13, CWF19L1, OGA, TMEM233, USP45, BBIP1, MKRN1, IL31, LRTM1, RFX4, ANKRD13A, GNAL, ISCU, PLXNA4, CTAGE6, PKP3, NDUFB2, MMAB, POC1B, GLIPR1, FBXW8,
CLEC2L, WDTC1, SLC5A8, LCOR, MYL2, TMCC3, FFAR4, PHTF1, NR2C1, P2RX2, CACNA2D3, ERLIN1, ACAD10, RFLNA, EEF1AKMT2, SMAD4, KLHL32, TP63, RBM20, ACTR3B, OASL, NUTM2D, BTAF1, ZYX, GLUD2,
OGFOD2, MYBPC1, GAS2L3, B4GALNT4, NSMCE4A, ACSL5, MGAM2, GALNT9, UNC119B, CIT, ABCB8, PWP1, CCT8L2, KCND2, CD52, ENO4, SRSF9, SLC13A4, HDHD5, CMKLR1, EPHB6, LRRC31, MED13L, PLXNC1, OPN4,
RPH3A, CYP2C9, RAB11FIP2, RIC8B, BMP8A, CDK17, GHITM, KDM7A, IGF1R, MEF2A, PLCE1, RBM28, IFT81, PRKAB1, SVOPL, EN2, ELK3, CFAP58, WDR86, KRTAP5-5, GRM8, FRA10AC1, DEFB136, PHLDA1, NUTM2B,
NUTM2A, WASHC3, BRI3BP, GALNT4, PPTC7, LRRK1, ZFC3H1, STX19, HECTD4, EXO5, LIN28B, SLC16A12, GCN1, GATC, BLNK, TSPAN8, LGR5, SYT8, KRTAP5-4, ZNF558, USP17L18, NFKB2, SLC35G4, LRRC61, SFSWAP,
ADD3, PGAP3, CCT8L1P, CEP55, SHH, CUTC, TENT5B, MARVELD1, TAS2R41, ALB, TRIM63, FOXN4, HIF1AN, SMNDC1, VSIG10, IFITM1, DRAM1, SMAP2, NDUFA12, WNT16, TRIT1, NCAPD3, PIWIL1, TECTB, TBC1D15,
LIN7A, SH2B3, CHST15, BCL7A, ARL1, FRG2B, CNNM1, ATG9B, MMP21, DTX1, TSHB, PTDSS2, WAPL, RPP30, USP17L5, DPYSL4, WDR11, POLE, RIMBP2, STAB2, ING3, NRAS, CNOT4, GIMAP6, HMGN2,
RHOF, GMDS, LUM, CNNM2, ENTPD1, GOT1, CLPTM1L, ERBB2, GPAM, CEP83, EPHA7, SLK, DRD4, U2AF1, PHRF1, KDF1, TMEM140, KNDC1, CAPS2, GIMAP4, OR2A4, CTAGE9, WBP1L, ARL6IP4, MMS22L,
ESYT2, USP17L17, TALDO1, FAM24B, LRRIQ1, CALHM1, FGFBP3, ABLIM1, DPCD, SCYL2, CDKN2A, ETFRF1, CLRN3, SHOC2, PTPRR, PDE4D, VPS13D, EZH2, SUDS3, SH3PXD2A, CORO1C, UBC, SCGB1C2, NOC3L, MUC5AC,
MBD3L2, ASCL1, SNRPF, USP44, ACTR1A, LPAR6, SORCS1, GNPTAB, SHLD2, COQ3, CRTAC1, USP17L3, TMEM139, VPS50, TPTE, PRDX3, NAP1L1, EXTL1, PRSS3P2, SLC35G3, EHF, DCLRE1B, PDZD8, FAM180A, BNIP3,
SLC35G6, NPS, GLRX3, AVPI1, HCFC2, RASSF9, OTOGL, CFAP251, EID3, MRPL23, KCNH2, CASP2, NOLC1, PSMD13, CPA1, DMBT1, SCMH1, ALDH2, OR9A2, TAS2R38, OAS3, NANOS1, VTI1A, AFP, CARS1,
TPK1, TBC1D12, CH25H, MYF6, GBF1, SFXN2, CRYGN, EDN2, CHRM2, OPCML, RGR, EMX2, APAF1, TSPAN32, TAS2R60, INSR, WASHC4, ZNF786, OAT, HACE1, TMEM132C, SLC35G5, PRKAG2, HYAL4, HCAR3,
ATP6V0A2, SLC15A4, ERP29, POP5, SFR1, ASIC3, EXOC6, KCNC2, EIF2B1, OLFML3, LMNTD1, HEYL, TMEM222, USP17L10, METTL2A, UNG, MYCL, RLF, FAM53B, RILPL2, HILPDA, GARIN1B, PNLIP, FAM25G, TRIM33,
SELPLG, EDRF1, UFL1, SPRING1, PRDM4, HPS1, SNRNP35, CYREN, RPS6KA1, EPS8L2, OR2A12, SLC37A3, UTP20, WWOX, PMCHL1, CCNC, FRAT2, PRKCI, APPL2, TCAF1, OR2A2, SCARB1, PIK3AP1, NUB1, USP17L21,
FAM222A, BLOC1S2, ZNF518A, BCAS2, CC2D2B, ELOVL3, ARID1A, NOBOX, NEURL1, AKR1B1, FAM204A, CCNJ, CEP85, GATD1, TAS2R40, CTSD, TIAL1, ATXN7L3B, CHFR, WDR91, TMEM263, TDRD1, TMTC2, ACAD8, ZNF664,
MYF5, TCF7L2
